Organism: Homo sapiens
Source: ScType database
Tissue: Placenta

Expressed markers (15):
AC104654.1, PAX8, RP11-697E22.2, PIGR, RP11-98L5.2, RP11-274B18.4, POU5F1, TSPAN1, UGT2B7, SLC18A2, DEFB1, PAEP, AC012593.1, SLPI, RP11-510D19.1

Cell type: PAEP_MECOM positive cells, Placenta
